GO term: regulation of fatty acid beta-oxidation
Species: Candida albicans SC5314
Database: Gene Ontology annotations
Description: Any process that modulates the frequency, rate or extent of fatty acid bbeta-oxidation.
Identifier: GO:0031998
Parent terms: is a regulation of fatty acid oxidation; is a regulation of lipid catabolic process
Regulates: regulates fatty acid beta-oxidation
Aspect: biological process
Evidence codes: IBA biological aspect of ancestor

Genes annotated directly (1):
- CAALFM_C601470WA (uncharacterized protein): involved in, IBA
